Organism: Homo sapiens
Source: Enrichr library PFOCR Pathways 2023
Set type: genes read from a pathway figure of a published paper
Resource: https://pfocr.wikipathways.org/

Genes (14):
- CCN2 (cellular communication network factor 2)
- GSK3B (glycogen synthase kinase 3 beta)
- MTOR (mechanistic target of rapamycin kinase)
- MYC (MYC proto-oncogene, bHLH transcription factor)
- PDK1 (pyruvate dehydrogenase kinase 1)
- PLP2 (proteolipid protein 2)
- PTEN (phosphatase and tensin homolog)
- SMAD2 (SMAD family member 2)
- SMAD4 (SMAD family member 4)
- TRIM14 (tripartite motif containing 14)
- TRIM25 (tripartite motif containing 25)
- TRIM27 (tripartite motif containing 27)
- TRIM44 (TRIM family member 44)
- TRIM47 (tripartite motif containing 47)

Gene list: PMC7590211 F3
Study: PMC7590211
